Relations of Homo sapiens UBE2A in curated interaction databases, through Pathway Commons

UBE2A interacts with AAAS (BioGRID) [PMID 28031328]; ABCD3 (BioGRID) [PMID 28031328]; ABHD10 (BioGRID) [PMID 25582440]; ACAT1 (BioGRID) [PMID 28031328]; ACOT9 (BioGRID) [PMID 25582440]; ADAR (BioGRID) [PMID 28031328]; ANXA2 (BioGRID) [PMID 28031328]; ANXA6 (BioGRID) [PMID 28031328]; AP1M1 (BioGRID) [PMID 28031328]; ARHGEF2 (BioGRID) [PMID 28031328]; ATAD3A (BioGRID) [PMID 28031328]; ATXN10 (IntAct/BioGRID) [PMID 26496610]; BCAR3 (BioGRID) [PMID 33961781]; BRD4 (BioGRID) [PMID 32416067]; BRD9 (BioGRID) [PMID 28031328]; BSG (IntAct) [PMID 19549727]; BTAF1 (BioGRID) [PMID 28031328]; BUB3 (BioGRID) [PMID 28031328]; CALCOCO2 (BioGRID) [PMID 28031328]; CASP6 (IntAct) [PMID 32814053]; CBX5 (BioGRID) [PMID 25384975]; CCNF (BioGRID) [PMID 36114006]; CCNT1 (BioGRID) [PMID 22592529]; CCT6A (BioGRID) [PMID 28031328]; CCT6B (BioGRID) [PMID 28031328].
UBE2A interacts with CD2AP (BioGRID) [PMID 28031328]; CD59 (IntAct/BioGRID) [PMID 26496610, 28031328]; CDC73 (IntAct) [PMID 19410543]; CDK1 (HPRD) [PMID 11953320]; CDK2 (BioGRID/HPRD) [PMID 11953320]; CDK5 (BioGRID) [PMID 28031328]; CDK9 (BioGRID) [PMID 22592529]; CDKN2A (DIP/BioGRID/HPRD) [PMID 12640129]; CHAT (IntAct) [PMID 32814053]; CLCN7 (BioGRID) [PMID 28031328]; CMTM2 (IntAct) [PMID 19549727]; CNP (BioGRID) [PMID 28031328]; CPNE2 (BioGRID) [PMID 28031328]; CPSF3 (BioGRID) [PMID 28031328]; CPVL (BioGRID) [PMID 28031328]; CRMP1 (IntAct/BioGRID) [PMID 21900206]; CSE1L (BioGRID) [PMID 22939629]; CSNK2A1 (BioGRID) [PMID 28031328]; CTNNA1 (BioGRID) [PMID 28031328]; CTNNA2 (BioGRID) [PMID 28031328]; CTR9 (IntAct) [PMID 19410543]; CUL4B (BioGRID) [PMID 28225217]; DCTN1 (BioGRID) [PMID 28031328]; DDX6 (BioGRID) [PMID 35271311]; DHX15 (BioGRID) [PMID 28031328].
UBE2A interacts with DNAJA1 (BioGRID) [PMID 28031328]; DNALI1 (IntAct) [PMID 32814053]; DOCK7 (BioGRID) [PMID 28031328]; DSG2 (BioGRID) [PMID 28031328]; EEF1D (BioGRID) [PMID 30649429]; EIF2S3 (IntAct) [PMID 32814053]; EIF3C (BioGRID) [PMID 28031328]; EIF3D (BioGRID) [PMID 28031328]; EIF3F (BioGRID) [PMID 28031328]; EIF4A3 (BioGRID) [PMID 28031328]; EIF5A (BioGRID) [PMID 28031328]; EIF5B (BioGRID) [PMID 28031328]; ELAVL1 (BioGRID) [PMID 28031328]; EMD (BioGRID) [PMID 28031328]; ERN1 (IntAct) [PMID 32814053]; ETNK2 (IntAct) [PMID 19549727]; FAM184B (BioGRID) [PMID 28031328]; FAM98A (BioGRID) [PMID 28031328]; FARSB (BioGRID) [PMID 28031328]; FBXL6 (IntAct/BioGRID) [PMID 26496610]; FGFR3 (IntAct) [PMID 32814053]; FKBP1A (IntAct) [PMID 32814053]; FLOT2 (BioGRID) [PMID 28031328]; FTSJ3 (BioGRID) [PMID 28031328]; GCN1 (BioGRID) [PMID 28031328].
UBE2A interacts with GJA1 (BioGRID) [PMID 28031328]; GNAI3 (BioGRID) [PMID 28031328]; GRIN2C (IntAct) [PMID 32814053]; GSN (IntAct) [PMID 32814053]; GSTP1 (BioGRID) [PMID 28031328]; H2AC20 (BioGRID) [PMID 24981860]; H2BC10 (BioGRID) [PMID 28031328]; H2BC21 (BioGRID) [PMID 22592529, 28031328]; H2BC3 (BioGRID) [PMID 35938192]; H2BC4 (BioGRID) [PMID 28031328]; H2BC5 (BioGRID) [PMID 28031328]; H2BC6 (BioGRID) [PMID 28031328]; H2BC7 (BioGRID) [PMID 28031328]; H2BC8 (BioGRID) [PMID 28031328]; H3C1 (BioGRID) [PMID 24981860]; H3C10 (BioGRID) [PMID 24981860]; H3C11 (BioGRID) [PMID 24981860]; H3C12 (BioGRID) [PMID 24981860]; H3C13 (BioGRID) [PMID 24981860]; H3C14 (BioGRID) [PMID 24981860]; H3C15 (BioGRID) [PMID 24981860]; H3C2 (BioGRID) [PMID 24981860]; H3C3 (BioGRID) [PMID 24981860]; H3C4 (BioGRID) [PMID 24981860]; H3C6 (BioGRID) [PMID 24981860].
UBE2A interacts with H3C7 (BioGRID) [PMID 24981860]; H3C8 (BioGRID) [PMID 24981860]; HAT1 (IntAct) [PMID 19549727]; HDLBP (BioGRID) [PMID 22939629]; HECTD3 (BioGRID) [PMID 33607208]; HERC5 (BioGRID) [PMID 35671810]; HLTF (BioGRID) [PMID 22904075]; HMOX2 (IntAct) [PMID 32814053]; HNRNPA1L2 (BioGRID) [PMID 28031328]; HNRNPA2B1 (BioGRID) [PMID 28031328]; HNRNPC (BioGRID) [PMID 28031328]; HNRNPD (BioGRID) [PMID 28031328]; HNRNPDL (BioGRID) [PMID 28031328]; HNRNPR (BioGRID) [PMID 28031328]; HNRNPUL1 (BioGRID) [PMID 28031328]; HSPA2 (IntAct) [PMID 32814053]; JPH4 (IntAct/BioGRID) [PMID 28514442, 33961781]; KCMF1 (BioGRID) [PMID 25582440]; KEAP1 (BioGRID) [PMID 28031328]; KIF23 (BioGRID) [PMID 28031328]; KIF2C (BioGRID) [PMID 26344197]; KLF11 (IntAct) [PMID 32814053]; KRT14 (BioGRID) [PMID 28031328]; KRT19 (BioGRID) [PMID 28031328]; KRT5 (BioGRID) [PMID 28031328].
UBE2A interacts with KRT6B (BioGRID) [PMID 28031328]; LAMP2 (IntAct) [PMID 32814053]; LARS1 (BioGRID) [PMID 28031328]; LBR (BioGRID) [PMID 28031328]; LEO1 (IntAct) [PMID 19410543]; LGALS3BP (BioGRID) [PMID 28031328]; LLGL2 (IntAct/BioGRID) [PMID 28514442, 33961781]; LRRC59 (BioGRID) [PMID 28031328]; MAT1A (BioGRID) [PMID 28031328]; MDM2 (DIP/BioGRID/HPRD) [PMID 12640129, 22083959]; MRE11 (BioGRID) [PMID 28031328]; MYL6B (BioGRID) [PMID 28031328]; NAMPT (BioGRID) [PMID 28031328]; NBN (BioGRID) [PMID 21884979]; NCL (BioGRID) [PMID 28031328]; NF2 (BioGRID) [PMID 28031328]; NFKBIL1 (BioGRID) [PMID 28031328]; NIPSNAP1 (BioGRID) [PMID 25582440]; NIPSNAP3A (BioGRID) [PMID 25582440]; NISCH (BioGRID) [PMID 28031328]; NONO (BioGRID) [PMID 28031328]; NPM3 (BioGRID) [PMID 28031328]; NSA2 (BioGRID) [PMID 28031328]; NUP133 (BioGRID) [PMID 28031328]; NUP58 (IntAct) [PMID 32814053].
UBE2A interacts with OBSCN (BioGRID) [PMID 28031328]; OCM (BioGRID) [PMID 28031328]; OLA1 (BioGRID) [PMID 28031328]; OPTN (IntAct) [PMID 32814053]; PCNA (BioGRID) [PMID 17108083]; PDCD6IP (BioGRID) [PMID 28031328]; PEX2 (IntAct) [PMID 19410543]; PFN1 (BioGRID) [PMID 28031328]; PIN1 (BioGRID) [PMID 22939629]; PKN3 (BioGRID) [PMID 28031328]; PLCD3 (BioGRID) [PMID 28031328]; PLS1 (BioGRID) [PMID 28031328]; PNPLA6 (BioGRID) [PMID 28031328]; POLH (HPRD) [PMID 16824193]; POMP (BioGRID) [PMID 22939629]; PPP2R2A (BioGRID) [PMID 28031328]; PRDX5 (BioGRID) [PMID 22939629]; PRKN (BioGRID) [PMID 24647965]; PRPF19 (BioGRID) [PMID 26344197]; PRPF40A (IntAct) [PMID 32814053]; PRSS3 (BioGRID) [PMID 24981860]; PSMB1 (BioGRID) [PMID 22939629]; PSMB2 (BioGRID) [PMID 22939629]; PSMD3 (BioGRID) [PMID 28031328]; PSMF1 (BioGRID) [PMID 28031328].
UBE2A interacts with PSMG1 (IntAct) [PMID 35914814]; PUF60 (BioGRID) [PMID 28031328]; RAD18 (IntAct/BioGRID/HPRD) [PMID 10884424, 10908344, 15359278, 15509568, 16824193, 17108083 and 15 more]; RAN (IntAct) [PMID 32814053]; RAPGEF4 (IntAct) [PMID 32814053]; RBBP4 (BioGRID) [PMID 28031328]; RC3H1 (BioGRID) [PMID 26489670]; RETREG3 (IntAct/BioGRID) [PMID 26496610]; REV1 (HPRD) [PMID 16824193]; RIOK1 (BioGRID) [PMID 28031328]; RIPK4 (BioGRID) [PMID 33961781]; RNF123 (BioGRID) [PMID 28031328]; RNF167 (BioGRID) [PMID 33650289]; RNF20 (IntAct/BioGRID) [PMID 19410543, 21443952, 24837678, 25582440, 28031328, 37633270]; RNF4 (BioGRID) [PMID 27678051]; RNF40 (IntAct/BioGRID) [PMID 19410543, 24837678, 25582440, 28031328, 35271311, 37633270]; RO60 (BioGRID) [PMID 28031328]; RPA2 (BioGRID) [PMID 26344197]; RPA3 (BioGRID) [PMID 26344197]; RPL10A (BioGRID) [PMID 28031328]; RPL12 (BioGRID) [PMID 28031328]; RPL23 (BioGRID) [PMID 28031328]; RPL35 (BioGRID) [PMID 28031328]; RPS15A (BioGRID) [PMID 28031328]; RPS23 (BioGRID) [PMID 28031328].
UBE2A interacts with RPS27A (DIP/BioGRID) [PMID 12640129, 22939629]; RPS9 (BioGRID) [PMID 28031328]; RTF1 (IntAct) [PMID 19410543]; SARS2 (BioGRID) [PMID 25582440]; SDCBP (IntAct/BioGRID) [PMID 25416956, 32296183]; SFPQ (BioGRID) [PMID 28031328]; SHPRH (BioGRID) [PMID 17108083]; SKIC8 (IntAct) [PMID 19410543]; SLF1 (BioGRID) [PMID 24981860, 25582440]; SMCHD1 (BioGRID) [PMID 28031328]; SNRPB (BioGRID) [PMID 28031328]; SON (BioGRID) [PMID 28031328]; SPTA1 (BioGRID) [PMID 28031328]; SPTBN2 (BioGRID) [PMID 28031328]; SRP14 (BioGRID) [PMID 28031328]; SRSF3 (BioGRID) [PMID 28031328]; SSBP1 (BioGRID) [PMID 25582440]; SULT1A1 (BioGRID) [PMID 22939629]; SYNCRIP (BioGRID) [PMID 28031328]; TAX1BP1 (IntAct/BioGRID) [PMID 26496610]; TBC1D10B (BioGRID) [PMID 28031328]; TES (BioGRID) [PMID 28031328]; THRAP3 (BioGRID) [PMID 28031328]; TJP2 (BioGRID) [PMID 28031328]; TNIK (BioGRID) [PMID 28031328].
UBE2A interacts with TOMM40 (BioGRID) [PMID 28031328]; TP53 (DIP/BioGRID/HPRD) [PMID 12640129, 22083959, 24506068, 28031328]; TPM4 (BioGRID) [PMID 28031328]; TPR (BioGRID) [PMID 28031328]; TPT1 (BioGRID) [PMID 28846114]; TRIM27 (IntAct/BioGRID) [PMID 19549727]; TSR1 (BioGRID) [PMID 28031328]; TTLL12 (BioGRID) [PMID 22939629]; TTN (BioGRID) [PMID 28031328]; TUBB (HPRD) [PMID 16824193]; TWF1 (BioGRID) [PMID 22939629]; TYMS (BioGRID) [PMID 22939629]; U2AF2 (BioGRID) [PMID 28031328]; UBA1 (IntAct/BioGRID) [PMID 17597759, 19410543, 22427669, 25527291, 27425610, 31887036 and 1 more]; UBA52 (DIP/BioGRID) [PMID 12640129, 22939629]; UBB (IntAct/DIP/BioGRID) [PMID 12640129, 19410543, 22939629, 24981860]; UBC (DIP/BioGRID) [PMID 12640129, 22939629, 25582440, 27182664, 34642328]; UBE2B (IntAct/BioGRID/HPRD) [PMID 16824193, 25582440, 28514442, 33961781]; UBE2L3 (BioGRID) [PMID 26344197]; UBE2V1 (BioGRID) [PMID 22939629]; UBQLN1 (IntAct/BioGRID) [PMID 22939629, 32814053]; UBQLN2 (BioGRID) [PMID 22939629]; UBQLN4 (BioGRID) [PMID 22939629]; UBR1 (IntAct/BioGRID) [PMID 21900206, 25582440]; UBR2 (BioGRID) [PMID 25582440, 26344197].
UBE2A interacts with UBR3 (IntAct/BioGRID) [PMID 19549727, 21816346, 25582440]; UBR4 (IntAct/BioGRID) [PMID 19549727, 25582440]; UBR5 (BioGRID) [PMID 11714696]; UBXN1 (BioGRID) [PMID 26344197]; UCHL3 (BioGRID) [PMID 22939629]; UNK (BioGRID) [PMID 22939629]; UQCRC2 (BioGRID) [PMID 28031328]; USP1 (BioGRID) [PMID 22939629]; WAC (BioGRID) [PMID 25582440]; XIAP (IntAct/BioGRID) [PMID 26496610]; XRN2 (BioGRID) [PMID 22939629]; YBX1 (BioGRID) [PMID 28031328]; ZBED1 (BioGRID) [PMID 22939629]; ZFYVE19 (BioGRID) [PMID 22939629]; ZMYM2 (BioGRID/HPRD) [PMID 12776193]; ZNF512B (IntAct/BioGRID) [PMID 26496610]; ZPR1 (BioGRID) [PMID 22939629]; ZWILCH (BioGRID) [PMID 22939629].
UBE2A is in a complex with KCMF1 (CORUM) [PMID 25582440]; UBR4 (CORUM) [PMID 25582440].